Organism: Homo sapiens
Source: Harmonizome dataset Pathway Commons Protein-Protein Interactions
Set type: interacting protein
Association: protein-protein associations from low-throughput or high-throughput protein-protein interaction data
Measurement: association by data aggregation

Genes (48):
CARD11, FBXW8, LYN, DBNL, LRRK1, CD3E, HSP90AB1, SYK, PPP4C, CUL7, LCK, CD4, LAT, SPRY1, FYN, HCLS1, CD247, COPS5, BLNK, ZAP70, FBXW7, EGFR, CD3D, LCP2, MAP3K7,
CRKL, PRKD1, MAP3K11, TMEM101, RBX1, GRAP2, HLA-DRA, ABL1, CRK, PLCG1, SHC1, DAPP1, CASP3, UBC, MAP3K1, HSP90AA1, CD3G, SKP1, GRB2, NCK1, PIK3R1, SRC, HLA-DRB1

Gene list: MAP4K1
mitogen-activated protein kinase kinase kinase kinase 1.  (NCBI Entrez Gene Database, 11184)
Link: http://www.ncbi.nlm.nih.gov/gene/11184
